Organism: Homo sapiens
Source: miEAA, miRPathDB GO Biological process mature

microRNAs (3):
- hsa-miR-125a-5p
- hsa-miR-19a-3p
- hsa-miR-877-5p

microRNA set: protein K11-linked deubiquitination
